Organism: Homo sapiens
Source: Harmonizome dataset COMPARTMENTS Text-mining Protein Localization Evidence Scores
Set type: cellular component
Association: protein-cellular component associations from automated text-mining of biomedical literature
Measurement: association by text-mining

Genes (140):
CDK4, CDK2, CCND1, CDK6, CCND3, CDKN1A, CCNB1, CDKN1B, CDK1, CDKN2A, CDK7, CCNA2, RB1, PROCA1, CCND2, MPHOSPH8, CCNE2, AK6, CDC25A, CCNE1, WEE1, E2F4, CCNA1, AUNIP, CDKN2B,
MASTL, CCNB2, CHEK1, TRIM3, INCA1, SERTAD1, ODAD3, CDK12, CDC25C, CDKN1C, TP53, CELF1, ZC3HC1, PCNA, TSPYL2, CDC20, E2F1, HRAS, PLK1, CHD8, CDK13, CKS2, TGFB1, CDC25B, CC2D1A,
NFATC1, CDC27, GPS2, FBXO43, ID2, CCNK, CIB1, AKT1, CIRBP, AKAP8, ATM, PSMB5, ID1, EIF4EBP1, PTTG1, ESPL1, AJUBA, CCNH, BTG2, CYFIP2, B4GALT1, POLDIP3, NSG2, KAT2A, GSK3B,
SKP2, PSMD14, ERBB2, CDKN2D, HDAC7, CDK11A, FANCI, JAG2, FBXO5, FANCD2, ERCC2, ATR, GMNN, CDT1, GTF2E1, GTF2H4, CDC6, MNAT1, PRDX6, BRCA1, GTF2H5, KLF9, RARG, FGFR3, GNA15,
GNA11, CCNC, CLCN3, H2BC26, H2BC9, H2BC18, H2BC5, H2BC4, H2BC7, H2BC1, CDK8, FOXM1, PDPK1, MTA1, SMARCA2, PKN1, HDAC5, APC, PDIA3, NUCLEOLIN, PAK1, CEBPB, JUND, NR5A1, IMMT,
HDAC2, DLG1, ACAN, CNTLN, RPTOR, MYC, GLI1, RARS1, MCM7, FYN, CD40LG, DNM1L, IL10, PDHX, LCK

Set: cyclin-dependent protein kinase holoenzyme complex
Cyclin-dependent protein kinases (CDKs) are enzyme complexes that contain a kinase catalytic subunit associated with a regulatory cyclin partner. (Gene Ontology, GO_0000307)
